Gene list: Thymoma
Species: Homo sapiens
Database: Harmonizome dataset DisGeNET Gene-Disease Associations
Description: A thymus cancer that derives_from epithelial cells located_in the thymus. The tumor cells in a thymoma look similar to the normal cells of the thymus, grow slowly, and rarely spread beyond the thymus. (Human Disease Ontology, DOID_3275)
Link: https://www.disgenet.org/browser/0/1/0/C1266091
Set type: disease
Association: gene-disease associations curated from genetic association studies
Measurement: genetic association by data aggregation from genome-wide association and other genetic association studies

Genes (275):
ULBP1, MYD88, BAX, PTGS2, MICA, IL2RA, BRD4, BMP2, IL17F, ABL1, HLA-DRB1, POU1F1, PTEN, CTNNB1, VEGFA, CD74, FSD1L, CD44, TTR, CAT, RUNX3, IL2, AHSA1, RPS6KB1, PSMD10,
VIP, BCOR, GAPDH, RBM45, AQP4, DNMT3A, PMP22, JAK2, COL11A2, MAP3K8, HLA-DPB1, CDC42, MAEA, VNN2, MTA1, MAPK1, CDS1, IFNG, KDR, TMED7-TICAM2, MPST, PRSS16, SETD2, FCGR1A, THY1,
HLA-DRB5, RPL36A, CD274, RPS6, ROBO3, MSLN, DAP3, RAD51B, RYR1, CDKN2B, GSK3B, PRPF31, LGI1, CCN1, RNF19A, PDGFRA, MAPK3, RIGI, MAPK14, F11, HIF3A, MMP1, AKT2, CCR7, FOXN1,
FGF23, LTA, IL12B, CSF2, IFIH1, GRAP2, SPINT2, AHI1, MAP3K10, MICB, ERBB2, IL17A, ERRFI1, PDPN, CHRNE, IL22, IFI27, TSLP, NUTM1, KRT19, TET2, CRMP1, IGFBP1, AIRE, FSD1,
CNTNAP2, MYOG, CAP1, CYLD, CDKN1A, CD70, CCND1, SMUG1, EZH2, ISG20, SST, PTK2B, TTN, DPYSL5, CDH1, TP53, PLAAT4, G6PD, STAT1, PDLIM7, HSD17B7, TNFRSF4, CRK, SMARCB1, IL10,
CD28, MB, FOLH1, KIT, MGMT, HACD1, SCARA3, HNRNPA2B1, UHRF1, TYMS, FHIT, TMED7, AKT3, EIF3K, SMAD4, TREM1, SERPINB6, AURKB, LCK, IFNA2, GGH, SMARCC1, CTTN, MCL1, CXCR4,
CLTA, MYC, TIMP1, CHRNA1, TMEM109, ANGPT1, BCL2, CALCA, PSMD9, PPARA, HMGB1, TNF, TNFAIP3, CFLAR, KRAS, DCC, HGF, TLR3, CDKN1B, SORBS1, KMT2C, NRAS, CAMP, MEN1, CDKN2A,
STAT3, CCL25, AKT1, ETS1, ICAM1, WDR11, CASP3, PTPRT, MT-CO2, CD40LG, CSF1R, ZNRD2, GPX1, MTOR, BMI1, PTN, CHD1L, DPYD, PLIN2, EPO, LMO2, PIGF, CIITA, MSTO1, CRKL,
POLDIP2, PTPRC, ASXL1, SULT1E1, STAT5A, KLRK1, CD19, BRAF, CXCL13, STK24, CTSV, FBXW7, PIK3CB, IL15, TP63, HLA-A, ADRB2, PTCRA, PTPN22, TNFSF4, PTH, MECOM, LY75-CD302, DPYSL4, DCTN6,
LNPEP, AIMP2, TICAM2, ATM, PIK3CD, SOX2, DES, PARP1, CDK2, CLEC14A, SLC20A1, RYR2, FST, FOXP3, HLA-DRB3, STAT5B, PBRM1, EGFR, NTN1, TNS4, GHSR, DNMT3B, WNT4, PIK3CG, IGF1,
HLA-DQA1, CD79A, ANGPT2, DPP4, NUDT11, KLRC4-KLRK1, CTLA4, SALL3, SMARCA4, GMFB, PCNA, CDKN2C, CAV3, HLA-C, TNFRSF25, BAP1, TNFSF10, HRAS, PIK3CA, GTF2I, GADD45B, CD247, LY75, UNC5A, SLC7A5
